Organism: Drosophila melanogaster
Source: Gene Ontology annotations
Aspect: biological process
Evidence codes: IBA biological aspect of ancestor; IGI genetic interaction; IMP mutant phenotype; NAS non-traceable author statement

Genes annotated directly (10):
- B9d2 (B9d2): involved in, IMP PMID:27577095; NAS PMID:27577095
- Mks1 (Meckel syndrome, type 1): involved in, IMP PMID:27577095; NAS PMID:27577095
- tctn (tectonic): involved in, NAS PMID:27577095
- Cc2d2a (Coiled-coil and C2 domain containing 2A): involved in, NAS PMID:27577095
- Cby (Chibby): involved in, IGI with dila PMID:27646273
- Erk7 (Extracellularly regulated kinase 7): involved in, IMP PMID:37317646
- Cep290 (Centrosomal protein 290kDa): involved in, IMP PMID:25447994; IMP PMID:30013109; IMP PMID:33370260; IBA
- B9d1 (B9d1): involved in, NAS PMID:27577095
- dila (dilatory): involved in, IGI with Cby PMID:27646273
- CG10068 (uncharacterized protein): involved in, IMP PMID:37317646

Complexes and other annotated entities (1):
- MKS complex: involved in, NAS PMID:27577095

GO term: ciliary transition zone assembly
The aggregation, arrangement and bonding together of a set of components to form a ciliary transition zone.
Identifier: GO:1905349
Synonyms: cilial transition zone assembly; cilial transition zone formation; ciliary transition zone formation; cilium transition zone assembly; cilium transition zone formation
Parent terms: is a cellular component assembly; part of cilium assembly
